Organism: Homo sapiens
Source: DisGeNET, curated associations
Class: Finding

Associated genes (16):
- CACNA1A (calcium voltage-gated channel subunit alpha1 A): score 0.40; CTD; 1 papers
- HCN1 (hyperpolarization activated cyclic nucleotide gated potassium channel 1): score 0.40; CTD; 1 papers
- ABCB7 (ATP binding cassette subfamily B member 7): score 0.30; CTD; 1 papers
- ARCN1 (archain 1 coat protein complex I subunit delta): score 0.30; CTD; 1 papers
- ATP7A (ATPase copper transporting alpha): score 0.30; CTD; 1 papers
- CACNB4 (calcium voltage-gated channel auxiliary subunit beta 4): score 0.30; CTD; 1 papers
- CP (ceruloplasmin): score 0.30; CTD; 1 papers
- EGR3 (early growth response 3): score 0.30; CTD; 1 papers
- GABRA1 (gamma-aminobutyric acid type A receptor subunit alpha1): score 0.30; CTD; 1 papers
- GABRA4 (gamma-aminobutyric acid type A receptor subunit alpha4): score 0.30; CTD; 1 papers
- NPC1 (NPC intracellular cholesterol transporter 1): score 0.30; CTD; 1 papers
- SCN8A (sodium voltage-gated channel alpha subunit 8): score 0.30; CTD; 1 papers
- SLC2A1 (solute carrier family 2 member 1): score 0.30; CTD; 1 papers
- SOX2 (SRY-box transcription factor 2): score 0.30; CTD; 1 papers
- CACNA2D2 (calcium voltage-gated channel auxiliary subunit alpha2delta 2): score 0.30; CTD; 1 papers
- UROC1 (urocanate hydratase 1): score 0.30; CTD; 1 papers

Disease: Abnormal coordination
UMLS: C0520966
